# HS863T

Organism: Homo sapiens
Source: Harmonizome dataset CCLE Cell Line Gene Expression Profiles
Set type: cell line
Association: gene-cell line associations by differential expression of gene across cell lines
Measurement: gene expression by microarray

disease: Ewings sarcoma (Cell Line Ontology, CLO_0004166)

High expression (306):
SCUBE3, EPHA5, FGD4, RDH8, ACAN, HAS1, FGF5, SLC8A1, AK5, ADCY4, SEPTIN11, LOC100505718, STAM2, NKAPL, SYNE1, MIR100HG, TMEM263, CHSY3, NAGK, HHIP, LMO7, EBF2, GZMK, HCFC2, UACA,
COL5A3, LOC100506929, TRPC6, SGTB, OPCML, MYOCD, DDAH1, TMEM50A, FMN2, ATOSB, COL6A2, SGIP1, FOXE1, STK32B, LYVE1, SHOC2, RGS7, IBSP, MYO1C, B3GLCT, LOC100507165, C11orf87, RAB23, SH3RF1, TANGO6,
SLC2A13, LASP1, PAMR1, METRNL, HAS2, OLFM2, EVA1B, PLPPR4, GOLGA3, PEAK1, CXCL12, MXRA7, FERMT2, PRKG1, SLC9D1, DAZL, HSPB2, CAVIN1, DOK5, CCDC92, PRPH2, ATP10A, GPR176, PDE3A, FGF1,
PDLIM5, ARCN1, ILK, PRR16, CALHM5, FAM114A1, GNAI2, SOCS5, C3orf70, ELN, MYO1B, DOCK5, INKA2, CD59, MFAP5, NEFM, ZYX, INHBA, KRTAP1-5, PRRX1, TNS1, TRH, GOLT1B, STX12, CKAP4,
ARHGAP31, KCNS2, TMEM200A, KCNE4, LUZP2, KDELR3, PCDH18, MSRB3, FAM228A, NGF, MEDAG, NEK7, ADAMTS1, CARMN, MARVELD1, C5AR2, PHACTR2, ADGRF5, OSR1, STX2, BMERB1, CORIN, MYCT1, EMILIN1, AJAP1,
SCN8A, SSR3, GREM1, OR10A5, PIP5K1C, CD248, KCNK2, NAV3, CALHM2, COPZ2, COG6, IFFO1, YIPF5, CMKLR2, ERLEC1, MIGA1, LINC00619, PTX3, WDR1, CALD1, ADAMTS2, PCDH10, LRRN3, C1orf198, RGS4,
GOLIM4, PXDC1, CLIC4, ATP13A3, LRRC32, PKD2, PPP2R5B, DORIP1, IGFBP4, PJA2, ARHGEF17, MAP2K3, SERPINA9, CTIF, ITGA10, DENND5A, KLHL34, CHIC2, DGKI, COQ10B, KCTD10, PARVA, PLPPR2, MXRA8, MYL9,
CLEC3B, SEC23A, ITGA5, FZD7, MARCKS, PRRT1, FOXC2, RAB3B, TRAM2, DNASE1L1, CYGB, KLF12, NOP10, IRAG1, NEXN, RNF11, MEOX2, TEAD1, TMEM204, VASN, FTSJ1, LIMS2, EN1, TRPC4, LPAR1,
BST1, NTN4, CAMK1, ANXA6, GPX8, KCTD20, ADGRL4, TPM4, DDR2, ZBTB4, TRAK1, TIMP1, ARSJ, PRRX2, SEMA7A, ENG, PDCD1LG2, ATP11C, ABI3BP, PRKD1, SEC31A, DAAM2, RCN3, PLAC9, SERTAD2,
PLEKHA3, SAMD3, GREM2, KIF13A, SGMS2, ARF4, TLR4, SLC38A5, NDEL1, NEGR1, NRXN3, CHRM2, ACVRL1, ATP8B2, KCTD16, HECW2, NIPAL3, HSPB7, ARHGAP24, VSTM4, SH3BGRL3, SLC12A4, FAM162B, MAP4K5, EHD2,
TMF1, CORO1C, CSRP1, ACTA2, RUSC2, SULF1, PDGFRB, PCGF5, DHDDS, HERC4, VGLL3, TMEM47, EVI5, PALLD, RBMS3, ITGBL1, KDELR2, TBC1D2, C1orf54, DNAJB4, C11orf24, BMP1, CCND1, SPTBN1, ATOH8,
ZNF295-AS1, SLC39A13, CCNYL1, SNX33, CRHBP, ARSB, LAMA2, EHD3, EFEMP2, KCNK6, AGTR1, SCGB2A2, COX7A1, FKBP14, MICU3, DOCK7, MMP19, STAT1, CAB39L, SLC1A1, SEMA6D, GALNT1, FAM43A, TAGLN, VEGFC,
ESM1, CRYAB, SLC4A4, RELN, SORBS3, NALF1

Low expression (415):
KRTAP3-2, TSPO2, RSPH1, SLURP1, TUBA8, CFAP53, TLX3, SLC25A41, KCNK12, TBX10, LRFN1, SPIB, LOC400548, GIGYF1, EPB41, LOC91450, ADM5, FAT2, MYADML2, DTNB, CLNK, DYDC1, RECQL5, LAMC3, THPO,
CTSW, SYT8, MOV10L1, DCAF12L2, H4C2, TREML1, KLK11, POU3F4, LOC100131496, UBXN2B, CYP3A4, FBP2, SCGN, CFAP91, ALPI, AGER, HPCAL4, KCNJ13, CD300C, CASKIN1, GPHA2, TUT1, SNCA, LEMD1, CNTD1,
SNAPC4, MRTFB, STRBP, PAK5, APOA1, KCNE2, CELA2A, PILRB, CSTL1, SLC26A6, CDH26, SSX5, CLASRP, MYH16, PTPRCAP, SEMA4B, KLHL31, RIMKLA, PP12613, CCDC185, NACA2, RXFP3, CD40LG, MYCBPAP, PNCK,
SMYD1, RTN4R, VSX1, MAPKAPK5-AS1, ARHGEF3, CA3, SLC35F2, PDZK1IP1, OTUD7A, RPRML, MSI2, LINC00189, ST7-AS2, CPS1-IT1, C16orf46, ETNK2, SPATC1, CLUH, LMNTD2, PLPPR3, CACNG3, CCDC121, ZNF142, ARL6IP1, RHPN1,
ZNF692, GNGT1, EQTN, SMCR5, C2CD4C, LOC100130111, SACK1C, FCRL3, LOC100506473, ABHD1, SULT2B1, H3C2, NUDT10, SFTA2, LOC100505515, MARCHF9, SAP25, PP14571, ADH4, TMEM177, SMCO1, TMPRSS12, AURKA, DEPDC4, CFAP73,
BRD8, FXYD6, CCDC159, TYROBP, SREBF1, ARHGEF15, IGKV4-1, DRC11, TRIM42, TMEM79, KCNAB2, KRT71, SIGLEC7, NKAIN1, ADD2, FAS-AS1, RIPOR3, GKAP1, IL22, FAM162A, DPEP3, LOC100505835, CELF5, SCGB1A1, CSF2,
CHRNA5, ANKRD65, SPEF1, ODAD4, SOX1, RCE1, SPATA31F1, TUBD1, LRTM2, FIMP1, TMEM182, IQCH, C20orf204, SAFB2, OR5P2, AMZ1, CEACAM8, SERPINA4, RBP3, AKAP1, PSTPIP1, MEPE, LRRC10B, C16orf89, CCDC169,
LINC01565, CIMIP2C, SEMA6B, CCDC140, MAPT, DEPDC1B, MRPS30, TMEM213, DGKD, TTLL4, SYNGR2, GRID1, MRM1, KAT2A, EPO, CENPA, ZSCAN25, PCDHGB6, LOC100505716, LOC100507630, CFAP221, APOC3, ASCL1, LOC100507353, LRRC74A,
MXD3, GRK1, LETMD1, ALPG, ARMC7, CELA2B, SNRNP200, CSTF1, L3MBTL1, ZNF107, SLC2A8, ZNF208, PRLH, RCL1, SCARNA2, TJP3, SDK1, TADA1, SAPCD2, CFAP210, POLR1B, SERPINB11, FGF17, FOXH1, CCNB1,
CSRP3, SEMA4D, NLGN3, GP1BA, APOL5, SNHG7, F5, SRRT, DRAXIN, CCNB2, CA6, KRT31, FLVCR1-DT, SAGE1, FLJ13224, CEP95, CYP4F22, IMPG1, FABP6, KCNH6, SERGEF, NPY4R, ZNF169, PIM3, C12orf76,
RS1, KATNAL2, OR3A2, TPD52, AACSP1, IGSF6, TTC32, ACSM5, ODAD1, ARHGAP27P1, SH2D1A, P2RX7, CFAP43, LYPD5, KPNA2, CALML4, FZD5, MUC5B, LOC100630918, KIF13B, TMTC4, AARS2, EPHB6, YPEL1, INPP5J,
VGF, RBBP6, RNF44, CA9, CATSPER3, C20orf181, TAGLN3, MYH7B, INCENP, PCDHB17P, SLC37A4, NOP53, HOXD10, SLC29A2, CDX4, QRICH2, POLG2, CDC42BPG, CYRIB, SNHG1, CDH23, SLC38A3, ZNF792, MZB1, LINC00052,
GUSB, CDC25C, DRC5, SLC6A1, TCP10L, ATP23, NPFFR1, VGLL1, SLC26A9, ITGB7, LINC00615, SLC68A1, IGLV3-1, SPZ1, DKFZP434A062, ZBTB20-AS1, SLITRK2, CALML6, OSBPL7, GATA1, POU2F1, PIN1P1, KRT25, SYNGR4, SPATA8,
SAA3P, FOLR2, UCP3, DNAJC2, DENND2A, GUCY1B2, ANP32CP, PNN, SPATA4, ZMYND15, TESC, CYP46A1, NPR1, GNG13, NOP56, GBP1P1, LOC100507599, WDR97, MAL, NELFA, LOC728175, NFE2, GARNL3, NDC1, SPSB4,
DRC10, ESPL1, CD3D, PDRG1, FOXJ1, CAGE1, L3MBTL4, MIR17HG, CDH10, CHRNB2, EHMT2, CYP2C18, ZNF485, NELFCD, CHERP, CPSF4, ENGASE, PAXBP1, NCAPD2, HCG9, POMK, CHDH, ANP32A, LBR, RIC3,
FMNL1, LOC284837, MCM3AP-AS1, LTB4R, OR10J1, LOC100507564, C6orf163, IL1RAPL1, LMOD2, SNORD104, PARD6A, KIF26A, CYLC1, ABCB7, OR5V1, IFNK, C15orf32, FERD3L, RSPH6A, CKS2, CAMK2N2, CXCR3, CES3, HAGHL, MATK,
CHKA, RPL3L, GRIN3B, LRRC4B, TRAV24, GOT2, EPX, GSC2, TMEM132A, BUB1B, CDK5RAP1, SP6, LEAP2, DKFZP586I1420, CFAP47
